ZNF615 (zinc finger protein 615)
Homo sapiens, ChEA3 tissue library, brain

Content: genes co-expressed with the factor in samples of this tissue

Co-expressed genes (300):
RP4-687K1.2, RP11-548K12.12, CEP192, RBM17P3, ZBTB10, FAM171B, RP11-386M24.1, CLN5, DMXL1, DOCK11, ADAM18, CENPF, RP11-3K24.1, OR13C1P, CTC-250P20.1, IL31, STX8P1, RP11-136I13.2, RP11-801G16.2, LRRC37A14P, CCDC18, PHIP, CWC22, MMS22L, PPP6R3,
EDEM3, ZNF626, AF131215.1, CUZD1, IGKV2D-38, GS1-383H3.6, ASPM, HSPA8P13, AC006483.5, PROX2, LDHAL6CP, CTD-2014N11.2, MEIS3P2, RP11-507D14.4, ALPK1, ORC4, SMARCAD1, TFAP2C, ZNF233, INTS6, RP13-395E19.4, RP11-749H20.3, MGAT4C, GABPB2, ZNF736,
CAPS2, CYP4A22, XRCC4, ARID2, DDX10P1, CHD9, CTD-2554C21.2, ACSM2A, METTL15P3, ZNF638, BNIP3L, PCMTD1, EIF4E, FGFR1OP2P1, BORA, RTKN2, CCDC73, ENTPD1, GSAP, KLHL24, AEBP2, RDH16, OPHN1, ARHGAP15, HBP1,
MED12L, ANGPTL1, RPS15AP16, PCBD2, CTB-51E13.1, GALR1, RP1-20N2.7, ANLN, GADL1, MPPED2, MICE, ZNF404, SHISA9, GRM6, TIGD1, NR2E1, RP11-153M7.3, ZC3H11D, RP11-382J24.2, SLC22A25, RIF1, RP11-744K17.8, MTCYBP14, TMEM212, KCNE4,
CFAP69, TLK1, OR1J1, NHERF4, ESR2, FCF1P2, COP1, HTN1, LLNLF-191C12.1, PIBF1, JMJD1C, PAG1, XAF1, KAT6B, SCART1, CSPG4P12, SNX13, PTBP2, ASTN2, KMT2C, CYSLTR1, FOXG1, CCND2, ADIPOR1P2, KPNA5,
BUB1, ZNF471, PFKFB2, FNIP1, NPHP3, MOB3B, ATP10B, RP11-526A4.1, LINC02898, NXNL2, WDPCP, RP11-177B4.1, PTPN4, DYNAP, ATOSA, SLC16A7, AKR1B15, ZNF292, ASB3, FAM117B, MCTP2, ERICH6B, RP11-386I23.1, HECA, PDCD4,
EYS, MGA, SOX9, FSD1L, TOB1, OR2A9P, CREB5, SEPTIN7, SKIC3, CCDC125, CCDC191, CTD-2192J16.17, AL365202.1, HTN3, KYNU, DDX3Y, SHPRH, ZNF566, OXR1, TMEM182, AC002429.5, RP11-484L7.2, TCAF2, PUS7L, NOSTRIN,
MATR3, ZSCAN30, CFTR, PARP15, PTCD3, ZNF562, THADA, ZNF518B, ARHGAP11B, CYCSP11, SMC2, NDUFA3P2, SOS2, ERVW-1, ANKRD36BP2, PAN3, EIF4EP1, RGPD5, STON2, RPAP2, LRRC10, MIER1, EFCAB6, FBXO3, PRORP,
TAOK1, C3orf70, POLK, ATL2, ATM, SRGAP2C, ANKRD10, CPN2, SLC30A2, NFIA, RASGRP1, FAM241A, TSPYL5, ZKSCAN3, RP11-313P13.4, ACOT11, NEIL3, VN1R81P, KCNV1, ADGRB3, UBN2, CCDC175, PGAP1, SLFN12L, ZBTB20,
RP1-76C18.1, ZNF765, CLK1, PRDM14, NUP160, TBCK, CTC-421K24.1, INTU, TEX35, STK17B, KLRD1, SULT1B1, DMTF1, AL023806.1, ANKRD20A5P, CEP152, RAB11FIP2, PRR4, ABCC9, DNAH6, FRK, DPH6, RPS23P5, TOPORS, PPIP5K2,
NAV3, RNF150, AGO3, C8orf34, PDK1, DHX40, RPS3P2, N4BP2L2, TRPS1, MORC4, RFX3, ZC3H12C, KIF14, SYNE2, PDE6C, C4BPB, VPS13B, ZFYVE26, ARID1B, REXO1L1P, SLF1, ANP32E, ERGIC2, SNRPGP10, CA5B,
GABRE, EHBP1, FSIP2, CCDC88A, PPP1R12A, TCF4, OGA, HACE1, TIMM23B, RANBP17, ANKRD20A19P, RPS6KA5, QNG1, OLR1, ZFP3, RPS20P25, RP11-307A17.2, ASB4, TEX9, PUM2, PRRG4, TNFRSF9, MIPOL1, ALG10B, YTHDC2
